# NRF1 (nuclear respiratory factor 1)

Organism: Homo sapiens
Source: ChEA3 tissue library, prostate
Content: genes co-expressed with the factor in samples of this tissue

Co-expressed genes (300):
ZNF212, WDR46, TMEM120A, TBCC, ZSCAN21, TRAPPC14, SMIM29, FKBPL, PMS2P7, INTS9, BCL7B, PINX1, CPSF4, MAD2L1BP, VPS37D, CHMP7, INTS15, TSPAN17, ZNF775, PIH1D1, PPP1R35, C6orf136, RXRB, BTN2A1, TBC1D22B,
R3HCC1, ZMAT2, GRK6, SH2B2, RPP21, LEMD2, RPSAP9, ABT1, ZNF622, DHX16, GPANK1, AP2M1, LAMTOR4, YJU2, DAXX, FARS2, DXO, CLIC1, ZKSCAN4, ARF5, MRM2, GNB2, SNX8, COX7A2, CCM2,
LRRC73, RNF25, MRPL2, ZC3HC1, ZNF282, CHCHD2, MEPCE, AGER, BYSL, IRF5, DDX56, ZNF815P, CCAR2, NELFE, POLR3D, DTNBP1, KATNA1, CNPY3, REEP4, ADCK2, SAE1, POR, FIS1, CCHCR1, NFKBIL1,
PARD6A, SF3B5, YKT6, VDAC3, ZBED10P, USP39, WRNIP1, CCDC22, TNPO3, PAXX, NUBP1, MALSU1, AC004985.12, TMEM60, UQCRC1, PSMC4, ELP3, CCDC167, ZNF777, LMAN2, APOM, HMCES, PCMT1, DPY19L2P3, ATP6V1G2,
XAB2, RP11-521C10.1, SRP68, C8orf58, CIAPIN1, EIF4H, AAMP, PSMG3, KLHDC3, STYXL1, NUDCD3, ATP5MF-PTCD1, SMIM20, ARPC1A, SNX17, TMED1, YAE1, PRRT1, PLRG1, CCND3, GET3, KYAT1, WBP1LP2, PSMB1, PRMT1,
CCT7, PMS2P1, MTCH1, ARPC4, TNIP2, ABCF3, HDAC3, FAM220A, MRPS24, TWF2, MRPS18B, GTF2H4, MRPS18A, LANCL2, ZBTB22, UBE2M, BOD1, ZBTB9, RP11-343C2.11, ZNF34, POLR2J, RANGAP1, PMS2P10, ZHX1-C8orf76, TMCO6,
BNIP1, SKIC2, HSF2, POP7, LENG1, UFSP1, VOPP1, RNF113A, FASTK, GSTK1, ENKD1, TIMM44, BRF2, EXOC3, ZNF653, RAB24, TRIM28, EMC8, RNF5, TRIM39, ZMYND19, RPL8, IFRD2, TSSC4, RPS20,
MRPL14, PPM1M, BUD31, TMED9, TTC9C, HSPBP1, FAM50B, CMTR1, BAP1, NAT14, STOML2, AL021546.6, TMEM242, STARD3, SLC29A1, RPS12, TAFAZZIN, RASSF1, PELO, ACTR1B, POLDIP3, TACO1, RPIA, LSM2, RAE1,
ZNF408, NFKBIE, CUTA, LRWD1, AIP, CDPF1, AC007969.5, TALDO1, FANCE, TPRA1, ZNF696, RP11-490G8.1, NDUFB2, SLC41A3, SSC4D, FLOT1, THAP1, PMS2P5, RGS14, UCK1, CYSTM1, TXNDC5, ANAPC11, CH507-9B2.1, TENT4A,
UNC5CL, BCL2L12, UBE2S, MANBAL, SMYD5, THOC6, HACL2, TRAF2, RTF2, COXFA4, DNAAF11, PEX39, CSNK2B, WRAP53, EXOSC5, MND1, RPSAP54, BAG6, RP4-756H11.5, DDX41, ZUP1, HLA-DOB, MED10, HAX1, NRBP1,
XPO7, TTI2, BLOC1S4, EIF3B, HSD17B8, PRADC1, POLR2H, HTRA2, PFDN6, DCAF15, MRPL53, AL161905.1, TOMM7, CHCHD6, GMEB2, ANKMY2, LY86, RPS9, CCDC61, ATOX1, PCGF1, AC004951.5, ALYREF, CHLSN, ABLIM2,
RAC1, ERAL1, TMUB1, CUL1, MRPL18, NELFB, TSSK6, ABCF2, RPL10AP6, NXT1, BTN2A3P, HAUS7, ACTR5, SIAH2, PDRG1, PSMC3, PFDN2, GS1-124K5.12, VARS2, EIPR1, RP11-234B24.6, COX7C, HYAL2, TBL2, POLR2G
